# positive regulation of snRNA transcription by RNA polymerase II

Organism: Canis lupus familiaris
Source: Gene Ontology annotations
Aspect: biological process
Evidence codes: IEA electronic annotation

Any process that activates or increases the frequency, rate or extent of snRNA transcription mediated by RNA polymerase II.

Genes annotated directly (2):
- MYOD1 (myogenic differentiation 1): involved in, IEA
- MEPCE (methylphosphate capping enzyme): involved in, IEA

Identifier: GO:1905382
Synonyms: positive regulation of snRNA transcription from Pol II promoter; positive regulation of snRNA transcription from RNA polymerase II promoter; up regulation of snRNA transcription from Pol II promoter; up regulation of snRNA transcription from RNA polymerase II promoter; up-regulation of snRNA transcription from Pol II promoter; up-regulation of snRNA transcription from RNA polymerase II promoter
Parent terms: is a positive regulation of transcription by RNA polymerase II; is a regulation of snRNA transcription by RNA polymerase II
Regulates: positively regulates snRNA transcription by RNA polymerase II
